253JBV
Homo sapiens, Harmonizome dataset CCLE Cell Line Gene Expression Profiles

Highly metastatic variant from human transitional cell carcinoma. (BRENDA Tissue and Enzyme Source Ontology, BTO_0004894)

Set type: cell line
Association: gene-cell line associations by differential expression of gene across cell lines
Measurement: gene expression by microarray

High expression (214):
MORC4, GPR52, RBM43, RAD21L1, RSPH14, RFK, LOC388780, CREB5, ARHGAP26, RFPL2, BTC, ANKRD7, BCL10, SSH2, DAW1, KCND1, NRG1, ANKRD31, TTC29, CFAP20DC, TTLL6, LOC401317, LOC284395, IAPP, LOC284080,
SLC2A2, MRPL33, THOC2, NSFL1C, NHS, PLPPR5, CST11, DNAAF4, MMAA, NLGN1, NAPEPLD, RPL32P3, COX15, LOC100129620, CDC14C, LOC100506498, BCO2, MRPS9, CUL2, TINAG, ZNHIT6, GDA, C1orf52, TMEM270, CHAD,
LUZP4, KNCN, CDKN2B-AS1, TXNRD1, PDE1A, AAGAB, LOC284788, RBKS, RDH10, C6orf58, ZXDA, FGD1, CIB1, FBXO22, TAF1A, VPS25, NIFK, SERPINA6, PRRG1, HLF, SHISA2, DTD1, CRYZ, PKHD1, LONRF2,
SLC17A1, DOCK4, HOXA4, NUP62CL, SERPINB11, TCEAL8, ENTPD7, FBXL21P, ARMC10, RYR3, UPF3B, ODAD4, TM4SF18, RIPK2, RPS6, HOGA1, TNFAIP6, LOC100422737, LECT2, LOC729506, IQUB, LRRC73, SHROOM4, CCNO, GUCY1B1,
BLOC1S2, GRIA4, C2CD4A, NUAK2, NALF2, VCAM1, C4orf36, KCNK3, IAH1, RGS22, DNM1, SLC17A3, HCG4B, LOC283914, CCL8, RRS1, APOF, CCM2L, ZNF485, LINC00477, ASCC1, RGS5, PLK2, SYCP1, HSD3B7,
EFHB, DSTNP2, DUSP5, ISCU, SNORC, CRISP1, BUD31, RIPPLY1, PCSK5, WWTR1, CLDN16, MAGEB6, KSR2, SETD4, SCIN, PSTPIP2, DZANK1, MALSU1, CXorf38, PDZK1IP1, C6, PAX2, VGLL2, DRC10, FAM81A,
TAAR9, BBS4, NOM1, TRAV40, PHEX, SPP1, KRTAP9-4, PRPF38B, KIF5A, TERF1, ZNF630, RASGEF1C, FIGN, SELENOO, DYDC2, NCS1, PSPH, CORO6, FLJ31104, CCDC198, BABAM2, CRH, SLMAP, LOC100505870, BRINP2,
CHCHD5, KRT2, CAAP1, PISD, NCBP2, RILP, PARG, NOTCH2, IRAK2, LOC100506530, FLJ45513, SLCO4C1, C10orf95, TNIK, NTPCR, WHAMM, KCNJ16, MMP7, PTGES3, NBN, NKAP, KLF10, BTN1A1, DMGDH, PSMB6,
LINC01148, NCEH1, PROCR, CXorf58, DYNC2LI1, DUS4L, DHRS4-AS1, SELP, USP26, EGLN1, IFNA5, P2RY6, UCN, CFAP47

Low expression (151):
ILRUN, FXR1, ADD1, NUMA1, OBP2A, SETD2, CAPN7, VPS39, SUMO3, MCOLN1, NXF1, USF2, SKIC2, QDPR, MBD3, CPAMD8, DLGAP3, NSD1, MAPK14, DGCR5, CLPTM1, HLA-DRB6, CTPS2, REEP2, PNRC2,
WNT7A, SPAG5, EVI5L, IGSF6, YIPF1, MAPK15, ZNF324, SMARCB1, ZFPL1, MOB2, MACO1, FNDC10, KAT5, MAP2K7, RAB3A, ZNF333, PRR9, ZNF266, BAG6, HAP1, PIGY, CDYL, DDX19A, IL36A, ZBTB1,
CACNA1I, TOX4, FOXO3, UPF3A, KIAA2013, BRF2, WDR6, DNAJB6, CYP51A1, MEG3, EXOC3L4, SLC75A1, PSMD5, ARHGEF18, HAMP, ZNF551, ZBTB17, RIT2, UBE3C, C2orf72, LOC100130458, KLHDC3, KCNH4, TIFAB, MARCKSL1,
RING1, PKNOX1, CROCCP3, CLDN9, RAB1B, PAF1, SPATA16, TBCB, FAAH, PNKP, TFPT, ZNF419, ZBTB49, ROCK1, ZNF211, ABHD12, PLD3, RNF146, TRAF6, TMEM59, NR2F6, RAB6A, CES1P1, NT5C1A, LINC00029,
ITIH4, TMEM259, ITFG2, DAAM1, NFKBIL1, IGHV3-9, ZNF777, ISOC2, IGSF8, TREM1, TNFRSF14, RHCE, BICRA, CILP2, CHKA, DGCR2, ZNF496, RNF19A, AKAP8L, IDNK, ZFYVE1, PODXL2, RASL10B, ZNF548, FKRP,
TPGS1, TINF2, LOC100288123, COPA, UVRAG, NCDN, PARD3B, MED12, MAN1A2, LMBRD1, MAPKAPK2, MMUT, HTT, GORASP2, UROC1, GLG1, GANAB, GORASP1, CPEB4, NMB, FAM193A, EXOSC6, SZT2, ZMYND10, ZBTB32,
TPM4
